Gene set: HCC1954
Species: Homo sapiens
Database: Harmonizome dataset COSMIC Cell Line Gene Mutation Profiles
Set type: cell line
Association: gene-cell line associations by mutation of gene in cell line
Measurement: gene mutation by data aggregation

Genes (192):
ABCA10, ACAP1, ADAMTS5, ADGRE4P, ADGRV1, AGBL4, ANKRD20A4P, ANKRD30A, ANKRD35, APC, ARFGAP3, ARRB1, ASAP1, ASTN2, ATCAY, ATP1A1, BOC, BRCA1, C7, CA14, CACHD1, CACNA1H, CADPS, CALHM2, CAPRIN1,
CARS1, CASTOR1, CBLN1, CDHR2, CEP72, CFAP46, CFL2, CHRM2, CLIP1, CLPTM1L, CLSPN, CLUH, CNGA2, CNTN4, COMMD6, CPS1, CRISPLD1, CSMD3, CUTC, CYP1A2, DACH1, DAPK3, DGKE, DHX15, DIP2C,
DLAT, DPYD, EFCAB8, EP400, EPB41L3, EPG5, ESRRB, FABP4, FAHD2B, FAM90A20, FCGBP, FEM1C, FGD3, FLG2, FLNA, FLNC, FNDC8, FTSJ1, G6PC1, GAB1, GATAD2B, GIGYF2, GLI2, GLYATL2, GPRC6A,
GRK6, GUF1, HCLS1, HEPACAM2, HMGB1P1, IFNA2, IL33, INTS1, ITGA6, JAK3, KCNQ3, KCNT2, KIF17, KLHL10, KRTAP10-1, LNPEP, LZTS2, MAGEC2, MAPKBP1, MED12L, MEX3D, MKI67, MKRN3, MUC4, MYH7,
MYL11, MYLK4, NADK2, NAGLU, NBPF15, NCOA6, NIBAN3, NOTCH1, NPPA, NTRK1, NUP205, NWD1, OCA2, OGDHL, OR10A2, OR2A7, OR4K13, ORAI1, PATJ, PCLO, PCNT, PDCD2L, PHF20L1, PI4KA, PIK3CA,
PLCB4, PLEKHA2, PRDM13, PRKCH, PRR23B, PRRC2A, PTS, RBMX, RFC4, RGS22, RNF152, RNF20, RP1L1, RPS10, RPTN, RRAS2, RXFP1, RYR2, S100A9, SCARF1, SEMA3A, SENP6, SERPINB4, SERPINF1, SH3RF2,
SH3TC2, SHISA6, SIM2, SIX4, SLC25A41, SLC39A11, SLC7A7, SLC9A2, SLC9A4, SLITRK5, SMC6, SORBS1, SPEG, SPOCD1, SPTAN1, SPTBN1, SPTY2D1, SRBD1, STAB1, TAC4, TAT, TC2N, TCP10L3, TERF1, TMEM200C,
TMEM37, TP53, TPD52L2, TRAF2, TRIM67, TRIP6, TSC22D4, VPS25, XAB2, XKR7, ZBTB38, ZDHHC4, ZFYVE26, ZNF257, ZNF281, ZNF532, ZNF831
